Compound: WAY-643296
Species: Homo sapiens
Database: Probes & Drugs

Targets (7):
- ALDH1A1 (aldehyde dehydrogenase 1 family member A1): biochemical pActivity 4.65
- HPGD (15-hydroxyprostaglandin dehydrogenase): biochemical pActivity 4.55
- HSD17B10 (hydroxysteroid 17-beta dehydrogenase 10): biochemical pActivity 4.5
- KDM4E (lysine demethylase 4E): biochemical pActivity 4.5
- MAPK1 (mitogen-activated protein kinase 1): biochemical pActivity 5.0
- PKM (pyruvate kinase M1/2): biochemical pActivity 4.4
- TSHR (thyroid stimulating hormone receptor): biochemical pActivity 4.5
